microRNA set: RET
Species: Homo sapiens
Database: miEAA, miRTarBase mature

microRNAs (10):
- hsa-miR-128-3p
- hsa-miR-129-5p
- hsa-miR-15a-5p
- hsa-miR-192-5p
- hsa-miR-195-5p
- hsa-miR-215-5p
- hsa-miR-218-5p
- hsa-miR-27b-3p
- hsa-miR-29a-3p
- hsa-miR-31-5p
